Organism: Mus musculus
Source: TFLink, small- and large-scale evidence

Targets (4):
Mrgbp, Edn1, Morf4l1, Stmn1

Transcription factor: Vezf1 (vascular endothelial zinc finger 1)
